Bronchioalveolar Stem cells - Respiratory System
Homo sapiens, Enrichr library HuBMAP ASCTplusB augmented 2022

Set type: marker genes of a cell type
Resource: https://hubmapconsortium.github.io/ccf-asct-reporter/

Genes (100):
SCGB1A1, DNAI2, SCGB3A1, SFTPD, F11, GIMAP5, MRC1, SIGLEC1, JAML, HLA-DRB1, FCN3, CD86, SFTPC, AGR3, LYZ, WIF1, GGTLC1, CCL18, TPSAB1, WDFY4, VSIG4, SIGLEC7, HLA-DRA, RAMP3, CTSE,
CCL21, FGR, MNDA, FAM216B, SFTA2, RNASE6, FOLR2, RNASE1, MS4A8, MARCO, SFTPB, MCEMP1, CD300A, TPSB2, AQP4, CLDN18, JCHAIN, PLA2G1B, LY86, C1QB, GIMAP8, ALOX15B, COX4I2, ATP13A4, MS4A4A,
MS4A15, CCL14, ACKR1, CYP2B7P, CPA3, IGHM, CLEC10A, TYROBP, STOML3, NCF4, C16orf89, LPL, C1QA, ECRG4, IGHA1, SLC46A2, FCGR3A, AIF1, TEKT1, CLIC5, CD52, GKN2, PGC, ANKRD66, CCL23,
CXCL17, IGKC, DUOXA1, IGLC2, SFTPA2, LILRB2, CIMIP1, HLA-DPA1, RETN, NAPSA, SFTPA1, TMEM273, GIMAP4, C1QC, CSF2RB, CD300LF, SLC34A2, FMO2, PIGR, PEBP4, CSF3R, GIMAP6, HK3, MS4A7, CYP4B1
